Gene list: Nef Mediated CD4 Down-regulation
Species: Homo sapiens
Database: Harmonizome dataset Reactome Pathways
Link: http://www.reactome.org/PathwayBrowser/#/R-HSA-167590
Set type: pathway
Association: protein-pathway associations from curated pathways
Measurement: association by literature curation

Genes (9):
ATP6V1H, AP2A1, LCK, CD4, AP2B1, AP2M1, AP2A2, ARF1, AP2S1
